Gene list: Amino acid transport across the plasma membrane
Species: Homo sapiens
Database: Harmonizome dataset Reactome Pathways 2024
Link: https://reactome.org/PathwayBrowser/#/R-HSA-352230
Set type: pathway
Association: protein-pathway associations from curated pathways
Measurement: association by literature curation

Genes (33):
- SLC38A5 (solute carrier family 38 member 5)
- SLC6A18 (solute carrier family 6 member 18)
- SLC43A2 (solute carrier family 43 member 2)
- SLC16A10 (solute carrier family 16 member 10)
- SLC7A6 (solute carrier family 7 member 6)
- SLC7A9 (solute carrier family 7 member 9)
- SLC1A4 (solute carrier family 1 member 4)
- SLC6A12 (solute carrier family 6 member 12)
- SLC7A8 (solute carrier family 7 member 8)
- SLC38A1 (solute carrier family 38 member 1)
- SLC38A2 (solute carrier family 38 member 2)
- SLC7A2 (solute carrier family 7 member 2)
- SLC7A3 (solute carrier family 7 member 3)
- SLC38A4 (solute carrier family 38 member 4)
- SLC6A20 (solute carrier family 6 member 20)
- SLC3A2 (solute carrier family 3 member 2)
- SLC6A14 (solute carrier family 6 member 14)
- SLC6A6 (solute carrier family 6 member 6)
- SLC36A4 (solute carrier family 36 member 4)
- SLC25A29 (solute carrier family 25 member 29)
- SLC7A5 (solute carrier family 7 member 5)
- SLC1A5 (solute carrier family 1 member 5)
- SLC3A1 (solute carrier family 3 member 1)
- SLC43A1 (solute carrier family 43 member 1)
- SLC38A3 (solute carrier family 38 member 3)
- SLC7A10 (solute carrier family 7 member 10)
- SLC6A19 (solute carrier family 6 member 19)
- SLC36A1 (solute carrier family 36 member 1)
- SLC36A2 (solute carrier family 36 member 2)
- SLC7A1 (solute carrier family 7 member 1)
- SLC6A15 (solute carrier family 6 member 15)
- SLC7A7 (solute carrier family 7 member 7)
- SLC7A11 (solute carrier family 7 member 11)
